Organism: Caenorhabditis elegans
Source: Alliance of Genome Resources disease annotations
Evidence codes: IEA electronic annotation

Associated genes (1):
- uaf-1 (Splicing factor U2AF 65 kDa subunit): implicated via orthology, IEA based on U2AF2 (Hsa), U2af50 (Dme)

Disease: developmental delay, dysmorphic facies, and brain anomalies
An autosomal dominant intellectual developmental disorder characterized by global developmental delay with impaired intellectual development, speech delay, nonspecific dysmorphic facial features, hypotonia, and impaired overall growth with small head circumference that has material basis in heterozygous mutation in the U2AF2 gene on chromosome 19q13.
Identifier: DOID:0060933
Synonyms: DEVDFB; U2AF2-RELATED DISORDERS
Parent terms: is a autosomal dominant intellectual developmental disorder; is a Facies; is a Nervous System Malformations
